# RCCD1

Organism: Homo sapiens
Source: Enrichr library BioPlex 2017
Set type: proteins that physically interact with the named protein or belong to its complex
Resource: http://bioplex.hms.harvard.edu/

Genes (19):
ALDH3A1, C5orf34, ZNF609, HSPA8, TUBA1A, INPP5A, MKS1, GLI3, RAB3GAP1, SALL2, SPAG9, KCTD9, MAPK8IP3, YJU2B, DDHD2, POLR2L, TSC22D3, SLC27A3, KDM8
